High grade glioma
Homo sapiens, DisGeNET, all sources

UMLS: C4722099
Class: Neoplastic Process

Score 0.1 to 0.3 (1):
- IDH1 (isocitrate dehydrogenase (NADP(+)) 1)

Score below 0.1, mostly text-mined (189):
EGFR, TP53, CDKN2A, IDH2, MGMT, AKT1, BRAF, CTNNB1, DSC3, HIF1A, PDGFRA, VEGFA, CHI3L1, EPHB2, ERBB2, NTRK1, PIK3CA, PIK3CB, PIK3CD, PIK3CG, MAPK1, PTEN, STAT3, TERC, TGFB2,
TNF, NES, PLCB1, MIR215, ACVR1, AKT2, ALB, ALDH1A3, ANXA2, RND3, BCL6, BDNF, TSPO, CALCA, CALCR, CD34, CDK7, CSF2, VCAN, CUX1, ADAM3A, GADD45A, DUSP5, E2F1, ECT2,
EGR1, EMP3, EPAS1, ERCC1, F2RL1, F3, FAT1, FGFR1, FOXM1, FLT1, FOLH1, FUT4, GDNF, GFAP, H3-3A, H3-3B, HCLS1, HOXA9, HOXA10, HOXA13, TNC, ICAM1, IFNB1, IGFBP2, RBPJ,
IL1B, IL2RB, IL4R, CXCL8, ITGA7, KDR, LAMP1, MCM2, MET, MMP1, CD200, MSI1, MTHFR, MYC, NFKBIA, NGFR, NOTCH3, NTRK3, PEBP1, PAEP, PDCD1, PDE4C, PECAM1, SERPINF1, SERPINA1,
MAPK3, PTGS2, PTN, PTPN11, PXN, RAB27B, RAP1A, RB1, ROS1, SATB1, CCL5, SIX1, SOD1, SOX2, STC1, STK11, TCF4, TCF3, TCF7L2, TGFBI, THY1, TNFRSF1B, TPM3, UBE2N, UCHL1,
WEE1, XPO1, CXCR4, TFPI2, USP9X, KHSRP, PEA15, PROM1, KIF23, CXCL14, MELK, AKT3, BCL2L11, EFS, CCNO, NUDT21, HHLA2, PSIP1, CD93, KDM6B, CBX7, SMUG1, PART1, WWTR1, SIGLEC7,
LAT, UBE2S, RABGEF1, NOB1, CD274, ZMYND10, RTEL1, ADA2, TLR9, TERF2IP, NLGN3, GOPC, GAS5, SOX17, CPEB1, CPEB4, CD276, SOX7, BRMS1L, CREB3L1, CYTOR, AZIN2, FBXO17, CD109, HOXA11-AS,
NEAT1, GADL1, MIR106A, MIR126, MIR148A, MIR17, MIR182, MIR205, MIR338, MIR367, MIR429, MIR504, MIR543, LOC110806263
